Gene list: Notch receptor processing (GO:0007220)
Species: Caenorhabditis elegans
Database: WormEnrichr library Coexpression Predicted GO Biological Process 2018
Set type: genes predicted for the term from their co-expression with genes already linked to it

Genes (60):
- mrg-1 (Mortality factor related protein 1)
- lin-37 (uncharacterized protein)
- mis-12 (uncharacterized protein)
- gfl-1 (YEATS domain-containing protein)
- rbbp-5 (Retinoblastoma-binding protein homolog 5)
- mys-1 (Histone acetyltransferase Tip60 homolog)
- lin-54 (CRC domain-containing protein;Protein lin-54)
- thk-1 (Thymidine kinase)
- gut-2 (U6 snRNA-associated Sm-like protein LSm2)
- pcn-1 (Proliferating cell nuclear antigen)
- aph-1 (Gamma-secretase subunit aph-1)
- plk-1 (Serine/threonine-protein kinase plk-1)
- hel-1 (Spliceosome RNA helicase DDX39B homolog)
- pap-1 (Poly(A) polymerase)
- cyb-1 (G2/mitotic-specific cyclin-B1)
- nfyc-1 (Nuclear transcription factor Y subunit nfyc-1)
- pold-2 (putative DNA polymerase delta small subunit)
- hst-6 (Heparan-sulfate 6-O-sulfotransferase)
- tbg-1 (Tubulin gamma chain)
- patr-1 (Protein PAT1 homolog 1)
- cdk-7 (Cyclin-dependent kinase 7)
- tsp-12 (Tetraspanin-12)
- nasp-2 (Tetratricopeptide SHNi-TPR domain-containing protein)
- zipt-2.4 (Zinc transporter ZIP3)
- capg-2 (CAP-G condensin subunit)
- pir-1 (RNA/RNP complex-1-interacting phosphatase homolog)
- mcm-7 (DNA replication licensing factor MCM7)
- cic-1 (Cyclin-C)
- dsh-2 (DiSHevelled related)
- T07F8.4 (ELM2 domain-containing protein)
- tbp-1 (TATA-box-binding protein)
- lin-53 (putative histone-binding protein lin-53)
- flh-1 (FLYWCH transcription factor 1)
- fzy-1 (WD repeat-containing protein fzy-1)
- swsn-2.2 (SWI/SNF chromatin-remodeling accessory subunit 2)
- ccnk-1 (Cyclin-like domain-containing protein)
- wdr-5.1 (WD repeat-containing protein wdr-5.1)
- bath-42 (BTB and MATH domain-containing protein 42)
- rad-51 (DNA repair protein RAD51 homolog)
- ran-1 (GTP-binding nuclear protein ran-1)
- mel-26 (Protein maternal effect lethal 26;Protein roadkill)
- fbxl-2 (F-box domain-containing protein)
- set-1 (Histone-lysine N-methyltransferase set-1;SET domain-containing protein)
- cyb-2.2 (Cyclin N-terminal domain-containing protein)
- efl-1 (E2F/DP family winged-helix DNA-binding domain-containing protein)
- cdl-1 (Histone RNA hairpin-binding protein)
- zen-4 (Kinesin-like protein)
- cyy-1 (Cyclin-Y)
- imp-1 (IntraMembrane Protease (IMPAS) family)
- ari-1.2 (RBR-type E3 ubiquitin transferase)
- sut-6 (FHA domain-containing protein)
- psf-1 (putative DNA replication complex GINS protein PSF1)
- ssup-72 (RNA polymerase II subunit A C-terminal domain phosphatase ssup-72)
- pri-1 (DNA primase small subunit)
- kbp-2 (Mediator of RNA polymerase II transcription subunit 21)
- cdk-1 (Cyclin-dependent kinase 1)
- ctf-8 (Ctf8)
- dscc-1 (Sister chromatid cohesion protein DCC1)
- lag-1 (Suppressor of hairless protein homolog)
- rfc-3 (Replication factor C subunit 3)
